Organism: Mus musculus
Source: Mouse Genome Informatics, Mammalian Phenotype annotations of single-gene genotypes

Genes whose perturbation gives this phenotype (6):
- Rapgef2 (Rap guanine nucleotide exchange factor (GEF) 2): Rapgef2<tm1.2Hous>/Rapgef2<tm1.2Hous> PMID:20595512
- Ep400 (E1A binding protein p400): Ep400<tm1Fuku>/Ep400<tm1Fuku> PMID:17535249
- Dnttip1 (deoxynucleotidyltransferase, terminal, interacting protein 1): Dnttip1<em1Shmc>/Dnttip1<em1Shmc> PMID:32591534
- Lig1 (ligase I, DNA, ATP-dependent): Lig1<tm1Dwm>/Lig1<tm1Dwm> PMID:8696349
- Mideas (mitotic deacetylase associated SANT domain protein): Mideas<em1Shmc>/Mideas<em1Shmc> PMID:32591534
- Gfi1b (growth factor independent 1B): Gfi1b<tm1Sho>/Gfi1b<tm1Sho> PMID:11825872

Phenotype: absent erythrocytes
lack of mature red blood cells
Identifier: MP:0000215
Synonyms: absence of erythrocytes; absence of RBCs; absence of red blood cells; absent definitive erythrocyte; absent RBCs
Parent terms: is a decreased erythrocyte cell number
